# sideroblastic anemia 1

Organism: Saccharomyces cerevisiae S288C
Source: Alliance of Genome Resources disease annotations
Evidence codes: IEA electronic annotation

A sideoblastic anemia that is characterized by the presence of microcytic hypochromic anemia and iron overload, and has material basis in X-linked inheritance of mutation in the ALAS2 gene that enocdes aminolevulinic acid synthase that catalyzes the first step in heme production.

Associated genes (1):
- HEM1 (5-aminolevulinate synthase): implicated via orthology, IEA based on ALAS2 (Hsa)

Identifier: DOID:0060063
Synonyms: ANH1; congenital sideroblastic anaemia; Erythroid 5-Aminolevulinate Synthase Deficiency; Hereditary Iron-Loading Anemia; hereditary sideroblastic anemia; sex-linked hypochromic sideroblastic anemia
Parent terms: is a hypochromic microcytic anemia; is a X-linked recessive disease; is a sideroblastic anemia
